microRNA set: Middle Cerebral Artery
Species: Rattus norvegicus
Database: miEAA, miRWalk Organs mature

microRNAs (76):
- rno-miR-138-5p
- rno-miR-30a-3p
- rno-miR-24-3p
- rno-miR-132-3p
- rno-let-7b-5p
- rno-miR-145-5p
- rno-miR-30a-5p
- rno-miR-374-5p
- rno-miR-342-5p
- rno-miR-494-3p
- rno-miR-185-5p
- rno-miR-99a-5p
- rno-miR-134-5p
- rno-miR-293-5p
- rno-miR-25-3p
- rno-miR-30c-5p
- rno-miR-100-5p
- rno-miR-485-5p
- rno-miR-664-3p
- rno-miR-26b-5p
- rno-let-7i-5p
- rno-let-7e-3p
- rno-miR-9a-5p
- rno-miR-328a-3p
- rno-miR-292-5p
- rno-miR-29c-3p
- rno-miR-497-5p
- rno-let-7d-5p
- rno-miR-30e-5p
- rno-miR-23b-3p
- rno-let-7c-5p
- rno-let-7a-5p
- rno-miR-327
- rno-miR-125a-5p
- rno-miR-92a-3p
- rno-miR-34a-5p
- rno-miR-382-5p
- rno-miR-7a-5p
- rno-miR-301a-3p
- rno-miR-30b-5p
- rno-miR-543-5p
- rno-miR-23a-3p
- rno-let-7i-3p
- rno-miR-101b-3p
- rno-miR-29a-3p
- rno-miR-331-3p
- rno-miR-29b-3p
- rno-miR-139-5p
- rno-let-7d-3p
- rno-miR-338-3p
- rno-miR-150-5p
- rno-miR-204-5p
- rno-miR-342-3p
- rno-miR-130a-3p
- rno-let-7e-5p
- rno-let-7f-5p
- rno-miR-98-5p
- rno-miR-383-5p
- rno-miR-129-5p
- rno-miR-322-5p
- rno-miR-214-3p
- rno-miR-101a-3p
- rno-miR-290
- rno-miR-27a-3p
- rno-miR-21-5p
- rno-miR-223-3p
- rno-miR-215
- rno-let-7b-3p
- rno-miR-218a-5p
- rno-miR-99b-5p
- rno-miR-124-3p
- rno-miR-409a-3p
- rno-miR-320-3p
- rno-miR-298-5p
- rno-miR-324-5p
- rno-miR-181b-5p
